Set: TG(18:1(11Z)/22:2(13Z,16Z)/20:1(11Z))
Species: Homo sapiens
Database: Harmonizome dataset HMDB Metabolites of Enzymes
Link: http://www.hmdb.ca/metabolites/HMDB49494
Set type: metabolite
Association: protein-metabolite associations by manual literature curation
Measurement: association by literature curation

Genes (34):
- APOB (apolipoprotein B)
- MOGAT2 (monoacylglycerol O-acyltransferase 2)
- MOGAT3 (monoacylglycerol O-acyltransferase 3)
- LIPG (lipase G, endothelial type)
- PNLIP (pancreatic lipase)
- CES1 (carboxylesterase 1)
- CPT1A (carnitine palmitoyltransferase 1A)
- APOA1 (apolipoprotein A1)
- DGAT2 (diacylglycerol O-acyltransferase 2)
- APOC3 (apolipoprotein C3)
- CETP (cholesteryl ester transfer protein)
- DGAT1 (diacylglycerol O-acyltransferase 1)
- LPL (lipoprotein lipase)
- PNPLA3 (patatin like domain 3, 1-acylglycerol-3-phosphate O-acyltransferase)
- SLC27A1 (solute carrier family 27 member 1)
- PLB1 (phospholipase B1)
- LIPF (lipase F, gastric type)
- LIPE (lipase E, hormone sensitive type)
- LIPC (lipase C, hepatic type)
- APOA5 (apolipoprotein A5)
- PNPLA4 (patatin like domain 4, phospholipase and triacylglycerol lipase)
- MTTP (microsomal triglyceride transfer protein)
- APOA4 (apolipoprotein A4)
- CD36 (CD36 molecule (CD36 blood group))
- PNLIPRP1 (pancreatic lipase related protein 1)
- P4HB (prolyl 4-hydroxylase subunit beta)
- MOGAT1 (monoacylglycerol O-acyltransferase 1)
- CPT1B (carnitine palmitoyltransferase 1B)
- CEL (carboxyl ester lipase)
- APOE (apolipoprotein E)
- CPT2 (carnitine palmitoyltransferase 2)
- LIPA (lipase A, lysosomal acid type)
- PNLIPRP2 (pancreatic lipase related protein 2 (gene/pseudogene))
- MGLL (monoglyceride lipase)
